Organism: Homo sapiens
Source: DSigDB
Evidence: text mining of abstracts

Genes named with it (13):
- TRAPPC9 (trafficking protein particle complex subunit 9): PMID 25000598, 24310534, 24964215, 21570845, 22883037, 21696180
- IL6 (interleukin 6): PMID 24720403, 20472991, 20472992, 24978892, 21571066
- F8 (coagulation factor VIII): PMID 24843397, 20490463, 23516576, 20471333, 24312427
- SLC25A16 (solute carrier family 25 member 16): PMID 21465814, 23054388, 22615646, 23221062, 25073396, 23580406
- MMD (monocyte to macrophage differentiation associated): PMID 24779020, 20080217, 23450227, 24859074, 24739816, 24431747
- DSC2 (desmocollin 2): PMID 23755335, 21871546, 24312770, 22716470, 23590289, 21886910
- INS (insulin): PMID 21417605, 20686881, 22766443, 23749161, 23328680, 24740974
- FECH (ferrochelatase): PMID 23777284, 21804234, 23802148, 23761262, 24554116, 22240843
- CYLD (CYLD lysine 63 deubiquitinase): PMID 21641612, 21819117, 21454944, 20179848, 23827631, 23428072
- S100A1 (S100 calcium binding protein A1): PMID 20429842, 19552544, 21843612, 22121789, 21824069, 21419720
- TBX1 (T-box transcription factor 1): PMID 21454944, 20195707, 23478514, 23121965, 22966692, 22304659
- GTF2A1L (general transcription factor IIA subunit 1 like): PMID 24152869, 21819117, 21565356, 21237461, 22834708, 24835436
- RSPO1 (R-spondin 1): PMID 23662280, 20491616, 23228078, 22303065, 23261739, 23066213

Compound: METHYL METHACRYLATE
